RPP14
Homo sapiens, miEAA, NPInter mature

microRNAs (65):
hsa-miR-106a-3p, hsa-miR-106b-3p, hsa-miR-1229-3p, hsa-miR-130b-3p, hsa-miR-132-3p, hsa-miR-138-1-3p, hsa-miR-145-3p, hsa-miR-149-3p, hsa-miR-154-3p, hsa-miR-155-3p, hsa-miR-15b-5p, hsa-miR-16-1-3p, hsa-miR-183-3p, hsa-miR-186-3p, hsa-miR-195-3p, hsa-miR-199a-3p, hsa-miR-199b-3p, hsa-miR-19b-1-5p, hsa-miR-20b-3p, hsa-miR-212-5p, hsa-miR-219a-5p, hsa-miR-24-1-5p, hsa-miR-24-2-5p, hsa-miR-26a-1-3p, hsa-miR-26a-2-3p,
hsa-miR-27b-3p, hsa-miR-28-3p, hsa-miR-302a-3p, hsa-miR-302b-3p, hsa-miR-302d-3p, hsa-miR-302e, hsa-miR-3064-3p, hsa-miR-3139, hsa-miR-326, hsa-miR-340-5p, hsa-miR-3666, hsa-miR-372-3p, hsa-miR-373-3p, hsa-miR-374a-3p, hsa-miR-374b-3p, hsa-miR-410-3p, hsa-miR-423-5p, hsa-miR-424-5p, hsa-miR-4267, hsa-miR-4325, hsa-miR-455-3p, hsa-miR-488-3p, hsa-miR-495-3p, hsa-miR-497-3p, hsa-miR-503-3p,
hsa-miR-506-3p, hsa-miR-519d-3p, hsa-miR-520a-5p, hsa-miR-520b-3p, hsa-miR-520c-3p, hsa-miR-520d-5p, hsa-miR-520e-3p, hsa-miR-520f-3p, hsa-miR-526b-3p, hsa-miR-548d-3p, hsa-miR-6504-3p, hsa-miR-708-3p, hsa-miR-766-3p, hsa-miR-922, hsa-miR-93-3p
